# MP_ENLARGED_PITUITARY_GLAND

Organism: Mus musculus
Source: MSigDB 2026.2.Mm, Mammalian Phenotype Ontology

increased size of pituitary gland

Members (11):
- Thrb (thyroid hormone receptor beta)
- Wwox (WW domain-containing oxidoreductase)
- Tle5 (TLE family member 5, transcriptional modulator)
- Cacnb4 (calcium channel, voltage-dependent, beta 4 subunit)
- Prl (prolactin)
- Men1 (multiple endocrine neoplasia 1)
- Cyp11b1 (cytochrome P450, family 11, subfamily b, polypeptide 1)
- Cdkn1b (cyclin dependent kinase inhibitor 1B)
- Drd2 (dopamine receptor D2)
- Tcf7l2 (transcription factor 7 like 2, T cell specific, HMG box)
- Cdkn2c (cyclin dependent kinase inhibitor 2C)

Exact source: MP:0000636
